# autosomal dominant thrombophilia due to protein C deficiency

Organism: Rattus norvegicus
Source: Rat Genome Database disease ontology annotations
Evidence codes: ISO sequence orthology

A thrombophilia characterized by reduced serum levels or impaired activity of PROC and in some patients recurrent venous thrombosis that has material basis in heterozygous mutation in the PROC gene on chromosome 2q14.3.

Genes annotated directly (2):
- Pc (pyruvate carboxylase): ISO from ClinVar PMID:12112657
- Proc (protein C, inactivator of coagulation factors Va and VIIIa): ISO from OMIM; ISO from ClinVar PMID:10669160

Identifier: DOID:0111909
Synonyms: hereditary thrombophilia due to protein C deficiency, autosomal dominant; PROC Deficiency, Autosomal Dominant; protein C deficiency, autosomal dominant; THPH3
Parent terms: is a Congenital Thrombotic Disease, due to Protein C Deficiency
